Organism: Mus musculus
Source: Enrichr library MGI Mammalian Phenotype Level 4 2024
Set type: genes associated with a phenotype
Resource: http://www.informatics.jax.org/

Genes (9):
Chd7, Dlx5, Eya1, Fgf10, Fgf3, Gbx2, Hmx3, Hoxa1, Ntn1

Gene set: Absent Posterior Semicircular Canal MP:0003163
